# regulation of autophagy

Organism: Dictyostelium discoideum
Source: Gene Ontology annotations
Aspect: biological process
Evidence codes: IBA biological aspect of ancestor; IEA electronic annotation; IMP mutant phenotype

Any process that modulates the frequency, rate or extent of autophagy. Autophagy is the process in which cells digest parts of their own cytoplasm.

Genes annotated directly (3):
- prpf4B (DYRK family protein kinase): acts upstream of or within, IMP PMID:40531620
- DDB_G0288243 (hypothetical protein): involved in, IEA
- DDB_G0286707 (colon cancer-associated Mic1-like domain-containing protein): involved in, IEA; IBA

Genes annotated directly: involved in, IBA (4):
atg1, DDB_G0268820, DDB_G0271538, raptor

Further genes annotated to more specific terms (18):
- DDB_G0280527 (RapGAP/RanGAP domain-containing protein)
- DDB_G0289943 (armadillo-like helical domain-containing protein)
- wdr24 (WD40 repeat-containing protein)
- DDB_G0279871 (hypothetical protein)
- ragC (Ras-related GTP-binding protein)
- tor (FRAP subfamily protein kinase)
- smg1 (PIKK family protein kinase)
- DDB_G0282853 (hypothetical protein)
- DDB_G0280947 (UPF0171 family protein)
- DDB_G0287769 (hypothetical protein)
- DDB_G0279099 (DEP domain containing protein)
- DDB_G0279427 (sestrin-like protein)
- ragA (Ras-related GTP-binding protein)
- DDB_G0289105 (two-pore calcium channel protein 2)
- DDB_G0268498 (hypothetical protein)
- DDB_G0282861 (hypothetical protein)
- midA (DUF185 family protein)
- DDB_G0292124 (hypothetical protein)

Identifier: GO:0010506
Parent terms: is a regulation of catabolic process
Regulates: regulates autophagy
Child terms with annotated genes: negative regulation of autophagy (10); positive regulation of autophagy (7); regulation of macroautophagy (7)
